Organism: Mus musculus
Source: MSigDB 2026.2.Mm, GO biological process

Members (15):
- Zfp423 (zinc finger protein 423)
- Skor2 (SKI family transcriptional corepressor 2)
- Slc6a4 (solute carrier family 6 (neurotransmitter transporter, serotonin), member 4)
- Rora (RAR-related orphan receptor alpha)
- Atf5 (activating transcription factor 5)
- Egf (epidermal growth factor)
- C5ar1 (complement component 5a receptor 1)
- Gpr37l1 (G protein-coupled receptor 37-like 1)
- Shh (sonic hedgehog signaling molecule)
- Rere (arginine glutamic acid dipeptide (RE) repeats)
- Fgf2 (fibroblast growth factor 2)
- Psmg1 (proteasome (prosome, macropain) assembly chaperone 1)
- Igf1 (insulin-like growth factor 1)
- Cend1 (cell cycle exit and neuronal differentiation 1)
- Gbx2 (gastrulation brain homeobox 2)

Gene set: GOBP_CELL_PROLIFERATION_IN_HINDBRAIN
cell proliferation in hindbrain
Exact source: GO:0021534
